GO term: kainate selective glutamate receptor complex
Species: Bos taurus
Database: Gene Ontology annotations
Description: An assembly of four or five subunits which form a structure with an extracellular N-terminus and a large loop that together form the ligand binding domain. The C-terminus is intracellular. The ionotropic glutamate receptor complex itself acts as a ligand gated ion channel; on binding glutamate, charged ions pass through a channel in the center of the receptor complex. Kainate receptors are multimeric assemblies of GluK1-3 (also called GluR5-7), GluK4 (KA1) and GluK5 (KA2) subunits.
Identifier: GO:0032983
Parent terms: is a ionotropic glutamate receptor complex; is a potassium channel complex; is a sodium channel complex
Aspect: cellular component
Evidence codes: IBA biological aspect of ancestor; IEA electronic annotation

Genes annotated directly (2):
- GRIK5 (glutamate ionotropic receptor kainate type subunit 5): part of, IEA
- GRIK4 (glutamate ionotropic receptor kainate type subunit 4): part of, IBA; IEA
